RFX2 (regulatory factor X2)
Homo sapiens, ChEA3 tissue library, all tissues

Content: genes co-expressed with the factor in samples of this tissue

Co-expressed genes (300):
DRC3, RSPH1, CCDC190, RP11-467J12.4, LRRC46, TPPP3, CIBAR2, CDHR3, SNTN, CIMIP1, CLXN, LDLRAD1, C1orf87, CCDC17, DNAH3, DNAH9, TEKT1, GAS2L2, ZMYND10, ALDH3B1, CFAP43, CFAP45, ODAD1, FOXJ1, SAXO2,
DNAAF1, MS4A8, WDR38, UBXN10, DNAI2, FAM216B, LRRC71, C11orf16, TRMT112P3, NWD1, CFAP65, RSPH4A, LRRC10B, CFAP90, CYP2F1, PLEKHS1, TMEM231, CFAP157, CD164L2, VWA3B, CYP4B1, SPATA18, DNAI1, FAM81B, CR392000.1,
CFAP100, CCDC146, DCDC2B, CCDC78, DNAH2, CFAP52, CNGA4, ROPN1L, LRRC23, DRC1, CAPSL, KIF19, CCDC33, CFAP126, TUBA4B, DNAH12, CROCC2, SPAG6, SCGB1A1, PRR29, SPEF1, CFAP70, CFAP206, WFDC6, TMEM190,
CFAP141, TSPAN1, CFAP46, PLEKHG7, APOBEC4, LOC102723475, CFAP57, TSPAN19, CXCL17, CIMAP3, WFDC2, DTHD1, DNAH10, C11orf97, SCGB3A1, BPIFB1, HOATZ, DNAH5, CCDC40, FHAD1, ECT2L, CAPS, DNALI1, AK7, DNAH7,
DRC7, SLC44A4, ARMC3, TEKT4, HYDIN, AGBL2, TTLL9, CFAP221, RP11-89K11.1, CFAP73, STOML3, CHST9, TOGARAM2, LRRC43, ZBBX, ODAD4, ERICH3, MORN5, DNAH6, CRACDL, CACNG6, CFAP44, TIPE1, FANK1, EFHC1,
SLC22A4, CFAP91, NHLRC4, GEMIN2, SPAG17, TAPBP, CTD-2643K12.1, CFAP263, CDHR4, CLIC6, SAXO4, DYDC2, ANKRD66, TTC21A, ECRG4, EFHB, DUOX1, ADGRV1, RP11-1212A22.4, GSTA2, ABCA13, TEKT2, DNAAF3, MARCHF10, ADGB,
CABCOCO1, NEK10, CETN2, RPL5P26, CCDC187, MAPK15, SPAG8, FRMPD2, MSMB, C7orf57, PIERCE1, DYNLT4, TTLL10, ODAD3, YTHDC1, MTCYBP7, CFAP276, ODAD2, SPEF2, SEC14L3, IFT172, CIMIP2B, DYNLRB2, CYP2B7P, RSPH10B,
VWA3A, CFAP184, RP1-164F3.8, CFAP53, AL928654.7, DNAJA4, CROCC, TTC29, CAPN9, PSMD12P1, MAP3K19, MUC15, TM7SF3, CFAP74, CCDC60, DRC9, ANKMY1, RP1, LRRC74B, ENKUR, ATP2C2, C6orf118, ADH7, NPHP1, DRC12,
SERPINB11, PPP1R21, PPIL6, DHRS9, SPA17, CYCSP35, CC2D2A, RABL2A, C2orf81, AK8, DZIP1L, KIAA2012, SRD5A2, DUX4L18, BBOF1, MDH1B, TCTN1, MUC20, ERN2, EFCAB12, DNAH1, DRC8, DNAJB13, AQP5, AGR3,
PACRG, NEK11, PRDX5, C22orf15, CYP2A13, ZNF440, CFAP77, STK33, NSUN7, ZNF474, LRTOMT, NACAP5, DNAI3, BAIAP3, RP11-569D9.5, RSPH10B2, DSN1, DNAAF8, RIBC1, ALOX15, IL5RA, FAM187A, MUC5AC, TMEM232, DNAH11,
RP4-791C19.1, CHST6, SDK1, ARSG, FGFBP2, CATIP, CCDC81, OMG, LRRC56, KCNRG, CEP126, IFT140, MUC16, CDH26, CDS1, DRC10, SPATS1, CFAP144, MORN1, NME5, MYCBPAP, IFT57, DEGS2, CCDC30, FAM47E,
TSNAXIP1, CCDC170, RAB36, NBDY, VWA7, ALDH3A1, STMND1, DNAL4, CATSPERD, RRAD, TEX26, SH2D6, CELSR1, AQP3, SLPI, CES4A, TRIM73, SMPD2, MUC4, CTR9, SPATA6, DNAL1, LRRC18, CCDC39, CCDC126
